Organism: Mus musculus
Source: miEAA, miRTarBase mature

microRNAs (2):
mmu-miR-1938, mmu-miR-1953

microRNA set: Mocs3
